# Alkuraya-Kucinskas syndrome

Organism: Caenorhabditis elegans
Source: Alliance of Genome Resources disease annotations
Evidence codes: IEA electronic annotation

A syndrome characterized by arthrogryposis, cerebral parenchymal underdevelopment, clubfoot, and global developmental delay with severe cases being incompatible with life that has material basis in homozygous or compound heterozygous mutation in the KIAA1109 gene on chromosome 4q27.

Associated genes (1):
- lpd-3 (Bridge-like lipid transfer protein family member 1 C-terminal domain-containing protein): implicated via orthology, IEA based on BLTP1 (Hsa), bltp1 (Dre)

Identifier: DOID:0111555
Synonyms: ALKKUCS
Parent terms: is a autosomal recessive disease; is a syndrome; is a Neurodevelopmental Disorders
